Organism: Homo sapiens
Source: Harmonizome dataset GeneSigDB Published Gene Signatures
Set type: PubMedID
Association: gene-PubMedID associations by PubMedID of publication reporting gene signature
Measurement: association by data aggregation

Genes (15):
SEC14L1, LTBP3, DICER1, ASRGL1, CFI, GAS7, FAIM2, CCL23, PHACTR2, FCER1A, NRIP3, DDO, MYRIP, CDC42BPA, C8G

Gene set: 15860227-Table1b
Study: PMID:15860227
Link: http://genesigdb.org/genesigdb/signaturedetail.jsp?signatureId=15860227-Table1b
